Set: egg laying defective WBPhenotype:0000006
Species: Caenorhabditis elegans
Database: WormEnrichr library RNAi Phenotypes WormBase 2018
Set type: genes associated with a phenotype

Genes (90):
unc-105 unc-38 unc-54 cyp-29A2 unc-40 egl-23 rpoa-12 acs-1 gex-3 crb-1 flp-1 egl-44 emc-5 tni-1 unc-46 unc-27 egl-6 egl-27 egl-5 egl-30 egl-45 unc-85 dhs-16 unc-101 hlh-8
bir-1 nhr-85 tmed-10 egl-46 rpac-19 sel-9 unc-14 spl-1 egl-13 T27F6.6 kcnl-1 egl-3 unc-63 nhr-67 egl-19 unc-53 tni-3 arx-2 egl-15 elo-3 egl-18 hlh-29 T14B4.19 unc-11 let-767
R05D3.8 unc-95 rfp-1 vps-35 egl-43 lag-1 hpo-26 lin-29 unc-120 unc-29 sptl-1 dpy-2 ubc-7 egl-26 Y82E9BR.10 rga-6 eat-20 sem-2 sel-10 mkk-4 unc-15 rpb-12 daf-10 pals-11 unc-59
fcd-2 hlh-28 lpin-1 asfl-1 cha-1 sbp-1 unc-89 dpy-10 egl-20 npr-14 Y41E3.8 dcr-1 unc-45 dhs-5 coh-1
